Organism: Canis lupus familiaris
Source: Gene Ontology annotations
Aspect: molecular function
Evidence codes: IEA electronic annotation

Genes annotated directly (1):
- EPHX2 (epoxide hydrolase 2): enables, IEA

GO term: 10-hydroxy-9-(phosphonooxy)octadecanoate phosphatase activity
Catalysis of the reaction: (9S,10S)-10-hydroxy-9-(phosphonooxy)octadecanoate + H2O = (9S,10S)-9,10-dihydroxyoctadecanoate + phosphate.
Identifier: GO:0033885
Synonyms: (9S,10S)-10-hydroxy-9-(phosphonooxy)octadecanoate phosphohydrolase activity
Parent terms: is a phosphatase activity
